Organism: Homo sapiens
Source: MSigDB 2026.2.Hs, GO biological process

Members (97):
ADORA2A APP ATP1A2 BAIAP3 BGLAP CACNA1B CACNB4 CALM3 CAMK2A CASK CDK5 CHRNA3 CHRNB4 CSPG5 DRD1 DRD2 DRD3 DRD4 DTNBP1 DVL1 DYSF FBXL20 FBXO45 FER1L5 FLOT1
FMR1 GDNF GGCX GNAO1 GPER1 GPM6B GPR151 GPR158 HCRT ITGB1 ITGB3 KCNMB4 KMO LRRK2 MCTP1 MCTP2 MEF2C MICU3 MYOF NLGN1 NOS1 NPY OTOF P2RX1 P2RY1
PER2 PNKD PPFIA2 PPP3CA PREPL PRKCB PRKCG PRKN RAB3A RAB3B RAB3GAP1 RAB5A RAP1A RAP1B RAP1BL RIMS1 RIMS2 RIMS3 RIMS4 SEPTIN5 SLC17A8 SLC18A3 SLC30A1 SLC38A2 SLC4A8
SNAPIN SNCA SNCAIP STX1A STX1B STXBP1 SV2B SV2C SYN1 SYNGR3 SYT1 SYT11 SYT13 SYT2 SYT4 SYT5 SYT8 TACR2 TOR1A TSPOAP1 VPS18 WNT7A

Gene set: GOBP_REGULATION_OF_NEUROTRANSMITTER_TRANSPORT
regulation of neurotransmitter transport
Exact source: GO:0051588
